L-isoleucine import across plasma membrane (GO:1903806)
Homo sapiens, miEAA, GO Annotations indirect mature

microRNAs (7):
- hsa-miR-8064
- hsa-miR-1228-3p
- hsa-miR-3074-5p
- hsa-miR-7702
- hsa-miR-6072
- hsa-miR-6891-3p
- hsa-miR-670-3p
